Organism: Drosophila melanogaster
Source: FlyEnrichr library GO Biological Process GeneRIF
Set type: genes linked to the term through PubMed papers that mention both

Genes (10):
ACC, 192347, Itpr, Ire1, Akh, Sesn, Crz, Lsd-2, for, mTor

Set: acylglycerol homeostasis (GO:0055090)
